GO term: inositol-5-diphosphate-1,2,3,4,6-pentakisphosphate diphosphatase activity
Species: Saccharomyces cerevisiae S288C
Database: Gene Ontology annotations
Description: Catalysis of the reaction: 5-diphospho-1D-myo-inositol 1,2,3,4,6-pentakisphosphate + H2O = 1D-myo-inositol 1,2,3,4,5,6-hexakisphosphate + phosphate + H+.
Identifier: GO:0052845
Parent terms: is a inositol diphosphate pentakisphosphate diphosphatase activity
Aspect: molecular function
Evidence codes: IBA biological aspect of ancestor; IDA direct assay; IEA electronic annotation; IMP mutant phenotype

Genes annotated directly (4):
- DDP1 (polyphosphatase DDP1): enables, IBA
- SIW14 (putative tyrosine protein phosphatase SIW14): enables, IDA (part of diphosphoinositol polyphosphate metabolic process) PMID:26828065; IDA PMID:26828065; IMP PMID:26828065; IDA PMID:29540476; 3 more
- VIP1 (inositol polyphosphate kinase VIP1): enables, IDA PMID:31436531
- OCA5 (Oca5p): enables, IDA (part of diphosphoinositol polyphosphate metabolic process) PMID:36758548
